MM485
Homo sapiens, Enrichr library DepMap CRISPR GeneDependency CellLines 2023

Set type: genes whose CRISPR knockout reduces the fitness of a cancer cell line
Resource: https://depmap.org/

Genes (389):
ADAT3, ADSS2, AHCYL1, AIFM1, AK3, AKTIP, ANAPC13, APH1A, ARHGAP11A, ARHGEF7, ARL8B, ASCC3, ASPHD2, ATIC, ATP1B3, ATXN10, AZIN1, BARD1, BARHL2, BCAS3, BRAT1, BRCA1, BRD1, BRD2, BTBD9,
C17orf58, C2orf68, C9orf78, CAD, CAPNS1, CASC3, CCDC12, CCDC6, CD2BP2, CDC42EP1, CDC42EP2, CENPO, CENPP, CEP290, CEP43, CEP85, CHTF18, CHTF8, CIAO2A, CITED4, CKS2, CLDN19, CLK2, CNOT2, COA5,
COASY, COG2, COG4, COMMD4, COP1, COQ2, COQ5, COX10, COX11, COX4I1, CRYGD, CXXC1, CYC1, DDA1, DDRGK1, DDX19A, DET1, DHODH, DLST, DNAJC13, DNLZ, DOCK6, DOLK, DOLPP1, DPH2,
DPH6, DPY30, DUSP4, EDC4, EEF1AKMT3, EFNA3, EGLN1, ELAVL1, ELMO2, ELOA, ELOVL1, EMC1, EMC4, EMC6, ENO1, ENPP7, ENTR1, EPM2AIP1, ERAL1, EXOC2, FERMT2, FIBP, FKBP1A, FOXA1, FPGS,
GADD45B, GART, GCN1, GCSH, GLRX3, GLRX5, GNAQ, GOLGA8R, GOLT1B, H1-2, H2AC7, H2AC8, H2BC18, H3C1, H3C10, H4C7, HAPSTR1, HARS2, HBM, HCCS, HEATR6, HELZ, HNRNPA1L2, HNRNPR, HOXD10,
HS3ST3B1, HSBP1, HSF4, HSPA6, HUS1, HYI, IDH3A, IDUA, IER5L, IL17D, IMPDH2, INHBC, INTS13, INTS15, IPPK, IRS2, ITGAV, JUNB, KATNB1, KCNA3, KDM5C, KDM8, KIF14, KIFBP, KLF5,
KLF6, KLRC2, KRAS, KRT31, KRT81, KRT85, KRTAP10-1, KRTAP4-3, KRTAP9-6, LENG1, LENG8, LIAS, LIPM, LLPH, LMNA, LPCAT3, LRRC3, LUC7L2, MAFF, MAPK1, MBTD1, MCMBP, MDH2, MDM2, MEAF6,
MED10, MED23, MED24, MICOS10, MITF, MLX, MMGT1, MRE11, MROH6, MRPL12, MRPL14, MRPL19, MRPL54, MRPS18B, MRPS26, MRPS28, MRPS30, MSL1, MT1F, MT1X, MT2A, MTHFD1, MZT2A, NAA35, NAA38,
NAMPT, NASP, NCDN, NCLN, NCOA4, NDE1, NEMF, NFYA, NMNAT1, NPB, NR2C1, NR2C2AP, NRAS, NSMCE4A, NUDT10, NUDT16L1, NUFIP2, NXT1, ODF1, OR4K1, OR4N2, OR51M1, OVGP1, PABIR1, PARS2,
PCNX3, PDCD5, PDCD6IP, PDCL, PEX11B, PFAS, PGLS, PHF23, PI4KB, PIK3R4, PLEKHM1, PNKP, POLE3, POLG2, POLR1G, PPCS, PPIH, PPM1N, PPP6C, PRAMEF18, PRDM10, PRRC2A, PSMG1, PSPC1, PTDSS1,
PTK2, PYM1, QRICH1, RAB1A, RABL2A, RAF1, RBM12, RBM15, RCN2, REEP1, REG1B, REST, RFK, RFWD3, RGPD4, RHOF, RIC8A, RMI2, RNF168, RNF31, RNF40, RPRD1B, RPS6KA3, RRAGA, RRP36,
RSPH9, RTL8C, RTN1, SAR1B, SCO1, SCRT1, SDF2L1, SDHAF1, SDHB, SEPHS2, SERHL2, SETD2, SGCE, SHLD2, SHOC2, SIX1, SLC20A1, SLC25A22, SLC25A5, SLC35D2, SLC38A2, SLC39A10, SLC3A2, SLC4A7, SLC7A1,
SLC7A5, SLIRP, SMARCA4, SMIM3, SMTN, SNRNP48, SOX10, SOX9, SPNS1, SPTSSA, SRM, SRSF4, SRSF5, SRSF9, SSBP1, STAMBP, STK3, STRC, STT3A, STT3B, SYNCRIP, TADA2B, TADA3, TAF5L, TAF6L,
TCERG1, TEDC2, TEFM, TEKTL1, TEN1, TF, TGFBRAP1, TIPRL, TKT, TLCD1, TMEM167A, TMX2, TOX4, TRIM8, TRIR, TRPM4, TSC2, TSC22D2, TTC7A, TUBB4A, TUBG2, TUFM, TWF2, UBA5, UBE2S,
UBR5, UFL1, UFM1, UGCG, UMPS, UQCC1, UQCC2, UQCRQ, USE1, USP18, USP32, UXS1, VCL, VCPIP1, VMA21, VPS16, VPS53, WAC, WAPL, WARS2, WASHC2C, WDR26, WDR48, WDR59, WDR73,
WDTC1, XAGE3, XRCC1, YWHAG, ZBTB7A, ZC3H13, ZEB2, ZFP36L2, ZNF217, ZNF468, ZNF593, ZNF638, ZRANB2, ZZZ3
